lama3
Homo sapiens, Harmonizome dataset GeneRIF Biological Term Annotations

laminin, alpha 3. The protein encoded by this gene belongs to the laminin family of secreted molecules. Laminins are heterotrimeric molecules that consist of alpha, beta, and gamma subunits that assemble through a coiled-coil domain. Laminins are essential for formation and function of the basement membrane and have additional functions in regulating cell migration and mechanical signal transduction. This gene encodes an alpha subunit and is responsive to several epithelial-mesenchymal regulators including keratinocyte growth factor, epidermal growth factor and insulin-like growth factor. Mutations in this gene have been identified as the cause of Herlitz type junctional epidermolysis bullosa and laryngoonychocutaneous syndrome. Alternative splicing and alternative promoter usage result in multiple transcript variants. [provided by RefSeq, Dec 2014] (NCBI Entrez Gene Database, 3909)

Set type: biological term
Association: gene-biological term associations from literature-supported statements describing functions of genes
Measurement: association by literature curation

Genes (8):
CLEC16A JUN LAMA3 PCSK2 SDC1 SDC4 SEMA3F SMAD4
